spermatogenic failure 7
Mus musculus, Alliance of Genome Resources disease annotations

A spermatogenic failure that is characterized by autosomal recessive inheritance of impaired or absent sperm motility and increased incidence of morphologically abnormal sperm that has material basis in mutation in the CATSPER1 gene on chromosome 11q13.

Identifier: DOID:0070173
Synonyms: CATSPER1-related male infertility; CATSPER1-related nonsyndromic male infertility; CATSPER-related nonsyndromic male infertility; MIAR; MIM:612997; SPGF7
Parent terms: is a autosomal recessive disease; is a spermatogenic failure; is a Asthenozoospermia
Evidence codes: IEA electronic annotation

Associated genes (1):
- Catsper1 (cation channel, sperm associated 1): implicated via orthology, IEA based on CATSPER1 (Hsa)
